Set: PMC2852602__F2
Species: Homo sapiens
Database: Harmonizome dataset PFOCR Pathway Figure Associations 2023
Description: TLR/IL-1R signalling pathways (Pathway Figure Optical Character Recognition, )
Study: PMC2852602
Link: https://pfocr.wikipathways.org/figures/PMC2852602__F2.html
Set type: pathway

Genes (15):
- CD36 (CD36 molecule (CD36 blood group))
- IRAK2 (interleukin 1 receptor associated kinase 2)
- IRAK4 (interleukin 1 receptor associated kinase 4)
- MYD88 (MYD88 innate immune signal transduction adaptor)
- TAB2 (TGF-beta activated kinase 1 (MAP3K7) binding protein 2)
- TIRAP (TIR domain containing adaptor protein)
- TLR2 (toll like receptor 2)
- TLR3 (toll like receptor 3)
- TLR4 (toll like receptor 4)
- TLR5 (toll like receptor 5)
- TLR6 (toll like receptor 6)
- TLR7 (toll like receptor 7)
- TLR9 (toll like receptor 9)
- TRAF3 (TNF receptor associated factor 3)
- TRAF6 (TNF receptor associated factor 6)
